Organism: Xenopus laevis
Source: Gene Ontology annotations
Aspect: biological process
Evidence codes: IMP mutant phenotype

Genes annotated directly (1):
- prdm15.L (PR domain 15 L homeolog): acts upstream of or within, IMP PMID:33593823

Further genes annotated to more specific terms (8):
pax8.L, irx3.L, mecom.S, wt1.S, irx1.L, irx1.S, pdzk1ip1.S, lhx1.L

GO term: pronephros morphogenesis
The process in which the anatomical structures of the pronephros are generated and organized. In mammals, the pronephros is the first of the three embryonic kidneys to be established and exists only transiently. In lower vertebrates such as fish and amphibia, the pronephros is the fully functional embryonic kidney and is indispensable for larval life.
Identifier: GO:0072114
Synonyms: pronephric kidney morphogenesis
Parent terms: is a kidney morphogenesis; part of pronephros development
Child terms with annotated genes: regulation of pronephros size (2); pronephric nephron morphogenesis (5); pronephros formation (1)
